MIB complex
Homo sapiens, Gene Ontology annotations

A mitochondrial intermembrane space bridging complex consisting of components of the MICOS complex in the inner mitochondrial membrane, the SAM complex in the outer membrane, a conserved DNAJ protein (human DNAJC11) and Metaxin 1.

Identifier: GO:0140275
Synonyms: mitochondrial intermembrane space bridging complex; mitofilin complex
Parent terms: is a inner mitochondrial membrane protein complex
Aspect: cellular component
Evidence codes: HDA high-throughput direct assay; IDA direct assay

Genes annotated directly (13):
- HSPA9 (heat shock protein family A (Hsp70) member 9): part of, HDA PMID:26477565
- MTX1 (metaxin 1): part of, HDA PMID:26477565
- APOOL (apolipoprotein O like): part of, HDA PMID:26477565
- SAMM50 (SAMM50 sorting and assembly machinery component): part of, HDA PMID:26477565
- APOO (apolipoprotein O): part of, HDA PMID:26477565
- MICOS13 (mitochondrial contact site and cristae organizing system subunit 13): part of, HDA PMID:26477565
- IMMT (inner membrane mitochondrial protein): part of, HDA PMID:26477565
- CHCHD6 (coiled-coil-helix-coiled-coil-helix domain containing 6): part of, HDA PMID:26477565
- MTX3 (metaxin 3): part of, HDA PMID:26477565
- MICOS10 (mitochondrial contact site and cristae organizing system subunit 10): part of, HDA PMID:26477565
- DNAJC11 (DnaJ heat shock protein family (Hsp40) member C11): part of, IDA PMID:25997101; HDA PMID:26477565
- CHCHD3 (coiled-coil-helix-coiled-coil-helix domain containing 3): part of, HDA PMID:26477565
- MTX2 (metaxin 2): part of, HDA PMID:26477565
